KEGG_PROPANOATE_METABOLISM
Homo sapiens, MSigDB 2026.2.Hs, KEGG legacy pathways

Propanoate metabolism

Exact source: hsa00640

Members (33):
ABAT ACACA ACACB ACADM ACAT1 ACAT2 ACSS1 ACSS2 ACSS3 ALDH1B1 ALDH2 ALDH3A2 ALDH6A1 ALDH7A1 ALDH9A1 ECHS1 EHHADH HADHA HIBCH LDHA LDHAL6A LDHAL6B LDHB LDHC MCEE
MLYCD MMUT PCCA PCCB SUCLA2 SUCLG1 SUCLG2 SUCLG2P2
